# 5-aminolevulinate synthase activity

Organism: Sus scrofa
Source: Gene Ontology annotations
Aspect: molecular function
Evidence codes: IBA biological aspect of ancestor; IEA electronic annotation

Catalysis of the reaction: glycine + H+ + succinyl-CoA = 5-aminolevulinate + CO2 + CoA.

Genes annotated directly (2):
- ALAS1 (aminolevulinate, delta-, synthase 1 pseudogene): enables, IEA; IBA
- ALAS2 (5'-aminolevulinate synthase 2): enables, IEA; IBA

Identifier: GO:0003870
Parent terms: is a N-succinyltransferase activity
